Relations of Homo sapiens FHIT in curated interaction databases, through Pathway Commons

FHIT interacts with ALDH2 (HPRD) [PMID 18319262]; APP (BIND); ARHGAP19 (IntAct/BioGRID) [PMID 28514442, 33961781]; ATF2 (BIND) [PMID 15546613]; BCAS2 (BioGRID) [PMID 34133714]; CBY2 (BioGRID) [PMID 33961781]; CEBPA (BIND) [PMID 15588942]; CEBPD (BIND) [PMID 15588942]; CEBPE (BIND) [PMID 15588942]; CREBBP (BIND) [PMID 15619633]; CTNNB1 (IntAct/DIP/BioGRID) [PMID 18077326]; DDIT4L (IntAct/BioGRID) [PMID 32296183]; DNMT1 (BIND) [PMID 15688037]; DNMT3A (BIND) [PMID 15688037]; DNMT3B (BIND) [PMID 15688037]; E2F1 (BIND) [PMID 10766737, 11799067]; E2F2 (BIND) [PMID 10766737]; E2F3 (BIND) [PMID 10766737]; E2F4 (BIND) [PMID 10766737, 11799067, 15525513, 15782160]; ELP3 (BIND) [PMID 15616580]; ETFB (HPRD) [PMID 18319262]; FDCSP (BioGRID) [PMID 33961781]; FDXR (HPRD) [PMID 18319262, 19004824]; GAST (BioGRID) [PMID 33961781]; GGH (BioGRID) [PMID 33961781].
FHIT interacts with GSN (HPRD) [PMID 12833632]; H3-4 (BIND) [PMID 15619633, 16025112]; H4C1 (BIND) [PMID 15688037]; H4C11 (BIND) [PMID 15688037]; H4C12 (BIND) [PMID 15688037]; H4C13 (BIND) [PMID 15688037]; H4C14 (BIND) [PMID 15688037]; H4C15 (BIND) [PMID 15688037]; H4C16 (BIND) [PMID 15688037]; H4C2 (BIND) [PMID 15688037]; H4C3 (BIND) [PMID 15688037]; H4C4 (BIND) [PMID 15688037]; H4C5 (BIND) [PMID 15688037]; H4C6 (BIND) [PMID 15688037]; H4C8 (BIND) [PMID 15688037]; H4C9 (BIND) [PMID 15688037]; HDAC1 (BIND) [PMID 15619633, 15688037]; HDAC2 (BIND) [PMID 15619633]; HDAC3 (BIND) [PMID 15619633]; HDAC4 (BIND) [PMID 15619633]; HDAC5 (BIND) [PMID 15619633]; HES1 (BIND) [PMID 15546612]; HNF4A (BIND) [PMID 14988562]; HSPD1 (HPRD) [PMID 18319262, 19004824]; HSPE1 (HPRD) [PMID 18319262].
FHIT interacts with JUN (BIND) [PMID 15546613]; KAT2B (BIND) [PMID 15616580]; KRT25 (BIND) [PMID 15546612]; LEF1 (IntAct/DIP/BioGRID) [PMID 18077326]; MDH2 (HPRD) [PMID 18319262]; MDM2 (BioGRID) [PMID 15313915]; MECP2 (BIND) [PMID 14633992]; MTMR6 (IntAct/BioGRID) [PMID 28514442, 33961781]; PIAS2 (BIND) [PMID 15580267]; POLR2A (BIND) [PMID 15546612]; PRPF6 (BioGRID) [PMID 34133714]; RAB40B (IntAct/BioGRID) [PMID 21988832]; RABL2A (IntAct/BioGRID) [PMID 28514442]; RBL2 (BIND) [PMID 15525513]; RBPJ (BIND) [PMID 15546612]; REL (IntAct/BioGRID) [PMID 24722188]; REST (BIND) [PMID 15035981]; SMARCA4 (BIND) [PMID 15035981, 15616580]; SMARCA5 (BIND) [PMID 15616580]; SMARCC2 (BIND) [PMID 15035981]; SP1 (BIND) [PMID 15619633]; SP3 (BIND) [PMID 15619633]; SRC (HPRD) [PMID 15835917]; SUPT16H (BIND) [PMID 15546612]; TRIM23 (IntAct/BioGRID) [PMID 21988832].
FHIT interacts with UBE2I (BioGRID/HPRD) [PMID 11085938]; YTHDF1 (BioGRID) [PMID 34133714].